microRNA set: Kif3a
Species: Mus musculus
Database: miEAA, miRTarBase mature

microRNAs (8):
mmu-miR-292a-5p, mmu-miR-339-5p, mmu-miR-1955-5p, mmu-miR-290a-5p, mmu-miR-10b-5p, mmu-miR-504-5p, mmu-miR-3090-3p, mmu-miR-10a-5p
